Therapeutic Target Database, literature-reported target

Drugs by highest clinical status
Investigative: 5-oxo-C20:3 (agonist); 5-(6-chloro-2-hexyl-1H-indol-1-yl)-5-oxo-valeric acid (antagonist); 5-oxo-12-HETE (antagonist); 5-oxo-15-HETE (agonist); Gue1654 (modulator (allosteric modulator)); [3H]5-oxo-ETE (agonist); 5-oxo-ODE (agonist); 5-oxo-20-HETE (agonist); 5S-HPETE (agonist); 5S-HETE (agonist)

Function: Receptor for eicosanoids and polyunsaturated fatty acids such as 5-oxo-6E,8Z,11Z,14Z-eicosatetraenoic acid (5-OXO-ETE), 5(S)-hydroperoxy-6E,8Z,11Z,14Z-eicosatetraenoic acid (5(S)-HPETE) and arachidonic acid. Seems to be coupled to the G(i)/G(o), families of heteromeric G proteins.
Synonyms: TG1019; GPR170; G-protein coupled receptor TG1019; G-protein coupled receptor R527; G-protein coupled receptor 170; 5-oxo-ETE G-protein coupled receptor
Gene: OXER1
Target: Oxoeicosanoid receptor 1 (OXER1)
